Set: histone methyltransferase complex (GO:0035097)
Organism: Danio rerio
Source: FishEnrichr library GO Cellular Component 2018
Set type: genes annotated to a Gene Ontology cellular component

Genes (49):
- aebp2 (AE binding protein 2)
- ash2l (ash2 like, histone lysine methyltransferase complex subunit)
- dpy30 (dpy-30 histone methyltransferase complex regulatory subunit)
- dydc2 (DPY30 domain containing 2)
- eed (embryonic ectoderm development)
- ezh2 (enhancer of zeste 2 polycomb repressive complex 2 subunit)
- jarid2a (jumonji and AT-rich interaction domain containing 2a)
- jarid2b (jumonji and AT-rich interaction domain containing 2b)
- kdm4aa (lysine demethylase 4A a)
- kdm4ab (lysine demethylase 4A b)
- kdm4b (lysine demethylase 4B)
- kdm4c (lysine demethylase 4C)
- kdm5ba (lysine demethylase 5Ba)
- kdm5bb (lysine demethylase 5Bb)
- kdm5c (lysine demethylase 5C)
- kdm6a (lysine demethylase 6A)
- kdm6al (lysine (K)-specific demethylase 6A, like)
- kdm6ba (lysine demethylase 6Ba)
- kdm6bb (lysine demethylase 6B b)
- kmt2ca (lysine methyltransferase 2Ca)
- kmt2cb (lysine methyltransferase 2Cb)
- kmt2d (lysine methyltransferase 2D)
- LOC568955
- men1 (multiple endocrine neoplasia I)
- mtf2 (metal response element binding transcription factor 2)
- ncoa6 (nuclear receptor coactivator 6)
- pagr1 (PAXIP1 associated glutamate-rich protein 1)
- phf1 (PHD finger protein 1)
- phf19 (PHD finger protein 19)
- prdm10 (PR domain containing 10)
- prdm9 (PR domain containing 9)
- rbbp4 (retinoblastoma binding protein 4)
- rbbp7 (RB binding protein 7, chromatin remodeling factor)
- si:ch211-113e8
- si:ch211-269m15
- si:dkey-154p10
- si:dkeyp-84f3
- suz12a (SUZ12 polycomb repressive complex 2 subunit a)
- suz12b (SUZ12 polycomb repressive complex 2 subunit b)
- wdr82 (WD repeat domain 82)
- zbtb21 (zinc finger and BTB domain containing 21)
- zbtb35 (zinc finger and BTB domain containing 35)
- zfp64 (zinc finger protein 64 homolog (mouse))
- znf142 (zinc finger protein 142)
- znf280d (zinc finger protein 280D)
- znf451 (zinc finger protein 451)
- znf507 (zinc finger protein 507)
- znf513a (zinc finger protein 513a)
- znf827 (zinc finger protein 827)
